# TG(22:2(13Z,16Z)/18:3(6Z,9Z,12Z)/20:4(8Z,11Z,14Z,17Z))

Organism: Homo sapiens
Source: Harmonizome dataset HMDB Metabolites of Enzymes
Set type: metabolite
Association: protein-metabolite associations by manual literature curation
Measurement: association by literature curation

Genes (34):
- PNPLA3 (patatin like domain 3, 1-acylglycerol-3-phosphate O-acyltransferase)
- CD36 (CD36 molecule (CD36 blood group))
- CEL (carboxyl ester lipase)
- APOB (apolipoprotein B)
- APOA4 (apolipoprotein A4)
- DGAT2 (diacylglycerol O-acyltransferase 2)
- LIPG (lipase G, endothelial type)
- CETP (cholesteryl ester transfer protein)
- P4HB (prolyl 4-hydroxylase subunit beta)
- LIPE (lipase E, hormone sensitive type)
- CPT1A (carnitine palmitoyltransferase 1A)
- CPT2 (carnitine palmitoyltransferase 2)
- LIPF (lipase F, gastric type)
- DGAT1 (diacylglycerol O-acyltransferase 1)
- APOE (apolipoprotein E)
- PNLIP (pancreatic lipase)
- APOA1 (apolipoprotein A1)
- LIPA (lipase A, lysosomal acid type)
- SLC27A1 (solute carrier family 27 member 1)
- CPT1B (carnitine palmitoyltransferase 1B)
- APOA5 (apolipoprotein A5)
- PNPLA4 (patatin like domain 4, phospholipase and triacylglycerol lipase)
- APOC3 (apolipoprotein C3)
- PNLIPRP1 (pancreatic lipase related protein 1)
- PLB1 (phospholipase B1)
- CES1 (carboxylesterase 1)
- MTTP (microsomal triglyceride transfer protein)
- MOGAT2 (monoacylglycerol O-acyltransferase 2)
- LPL (lipoprotein lipase)
- LIPC (lipase C, hepatic type)
- MOGAT3 (monoacylglycerol O-acyltransferase 3)
- MOGAT1 (monoacylglycerol O-acyltransferase 1)
- PNLIPRP2 (pancreatic lipase related protein 2 (gene/pseudogene))
- MGLL (monoglyceride lipase)

Link: http://www.hmdb.ca/metabolites/HMDB54506
